Gene set: metformin
Species: Homo sapiens
Database: Harmonizome dataset GeneRIF Biological Term Annotations
Description: A member of the class of guanidines that is the 1,1-dimethyl derivative of biguanide. (Chemical Entities of Biological Interest Ontology, CHEBI_6801)
Set type: biological term
Association: gene-biological term associations from literature-supported statements describing functions of genes
Measurement: association by literature curation

Genes (63):
- STAT3 (signal transducer and activator of transcription 3)
- CGRRF1 (cell growth regulator with ring finger domain 1)
- FOXO3 (forkhead box O3)
- POU2F1 (POU class 2 homeobox 1)
- SELENOP (selenoprotein P)
- CAV1 (caveolin 1)
- PID1 (phosphotyrosine interaction domain containing 1)
- MAPT (microtubule associated protein tau)
- SLC47A2 (solute carrier family 47 member 2)
- MAPK7 (mitogen-activated protein kinase 7)
- CDKN1B (cyclin dependent kinase inhibitor 1B)
- SLC22A1 (solute carrier family 22 member 1)
- NPPB (natriuretic peptide B)
- MID1 (midline 1)
- IGF1 (insulin like growth factor 1)
- AR (androgen receptor)
- STK11 (serine/threonine kinase 11)
- CAPN10 (calpain 10)
- EGFR (epidermal growth factor receptor)
- MAPK1 (mitogen-activated protein kinase 1)
- ATM (ATM serine/threonine kinase)
- DDIT4 (DNA damage inducible transcript 4)
- DPP4 (dipeptidyl peptidase 4)
- RNF115 (ring finger protein 115)
- MAPK3 (mitogen-activated protein kinase 3)
- ATF1 (activating transcription factor 1)
- CRH (corticotropin releasing hormone)
- PPARG (peroxisome proliferator activated receptor gamma)
- CYP19A1 (cytochrome P450 family 19 subfamily A member 1)
- TP53 (tumor protein p53)
- SLC22A2 (solute carrier family 22 member 2)
- IGF1R (insulin like growth factor 1 receptor)
- CRP (C-reactive protein)
- THBS1 (thrombospondin 1)
- SLC2A4 (solute carrier family 2 member 4)
- IL6 (interleukin 6)
- MYC (MYC proto-oncogene, bHLH transcription factor)
- SLC47A1 (solute carrier family 47 member 1)
- SHBG (sex hormone binding globulin)
- CDKN1A (cyclin dependent kinase inhibitor 1A)
- LEPR (leptin receptor)
- SNCA (synuclein alpha)
- AMH (anti-Mullerian hormone)
- SERPINE1 (serpin family E member 1)
- VCAM1 (vascular cell adhesion molecule 1)
- UCN (urocortin)
- IRS1 (insulin receptor substrate 1)
- LEP (leptin)
- POU2F2 (POU class 2 homeobox 2)
- SERPINA12 (serpin family A member 12)
- SAA1 (serum amyloid A1)
- NR0B2 (nuclear receptor subfamily 0 group B member 2)
- VEGFA (vascular endothelial growth factor A)
- PTEN (phosphatase and tensin homolog)
- TCF7L2 (transcription factor 7 like 2)
- C1QTNF3 (C1q and TNF related 3)
- ERBB2 (erb-b2 receptor tyrosine kinase 2)
- CCND1 (cyclin D1)
- ADIPOQ (adiponectin, C1Q and collagen domain containing)
- IAPP (islet amyloid polypeptide)
- MTOR (mechanistic target of rapamycin kinase)
- LPL (lipoprotein lipase)
- MYCN (MYCN proto-oncogene, bHLH transcription factor)
